Exhausted CD8+ T cell, Peripheral blood
Homo sapiens, CellMarker 2.0

Cell Ontology: CL:0000625
Papers: Integrating single-cell sequencing data with GWAS summary statistics reveals CD16+monocytes and memory CD8+T cells involved in severe COVID-19. Genome medicine 2022 (PMID 35172892)
Tissue: Peripheral blood
Condition: normal

Marker genes (7):
- TIGIT (T cell immunoreceptor with Ig and ITIM domains): experiment (PMID 35172892)
- HAVCR2 (hepatitis A virus cellular receptor 2): reported as TIM3; experiment (PMID 35172892)
- CD3D (CD3 delta subunit of T-cell receptor complex): experiment (PMID 35172892)
- LAG3 (lymphocyte activating 3): experiment (PMID 35172892)
- CD3E (CD3 epsilon subunit of T-cell receptor complex): experiment (PMID 35172892)
- PDCD1 (programmed cell death 1): reported as CD279; experiment (PMID 35172892)
- CD8A (CD8 subunit alpha): experiment (PMID 35172892)
